Organism: Homo sapiens
Source: Enrichr library ARCHS4 TFs Coexp
Set type: genes whose expression correlates most with the named gene across public RNA-seq samples
Resource: http://amp.pharm.mssm.edu/archs4

Genes (299):
ABHD18 C2orf92 AC111200.2 KCTD19 MTO1 MDS2 RPS6KA5 SLC25A33 PIGP CYB5R5 ZNF774 ATP1A4 PCDHGA6 RP11-507M3.1 SHE ZYG11A SFT2D2 HYPK CYSLTR1 TRIM73 FBXO27 NUGGC ZNF562 KB-1980E6.2 ZNF793
CCDC122 WHAMM ZNF716 CATSPER2 HERC2P5 CHRNA7 SPACA6 C4orf36 ZNF726 IQANK1 CENPK MPLKIP ATF6B RP4-701O16.5 ZNF835 LRTOMT ASTN2 PDCD6IPP2 OPA3 AFG2A STMND1 INPP5B PCDHA4 ZNF844 CTD-2540L5.9
POLR1G ADAMTS4 RP11-286N22.8 USP49 MDM4 MGC2752 KCNA7 LCTL ZNF37A PEX26 ZNF713 MCF2L2 ABRAXAS1 RP5-1000K24.2 ZNF90P3 CSPG4P12 CNR2 RP11-2I17.1 EFCAB11 CCNB3P1 ZNF445 UBXN2A CYP4F8 GNE ZBTB8A
GABPB2 ACOT11 HCAR1 ACBD7 OLA1P3 SLC25A16 MORN3 ZKSCAN3 ZNF100 DISP2 P2RX5-TAX1BP3 ORC6 SPIRE2 SLC14A2 F2RL3 ZNF268 MYCBPAP ZNF383 CCT6A3P NMNAT1 TMEM192 EFCAB5 HNRNPA1P54 TMEM213 NPAP1P2
TCF23 KAT7 RP11-730A19.5 ZNF583 ZNF225 NOS1 KIN SPATA6L WTIP DAPK2 ANKLE2 HAP1 POLR2J3 ZNF347 OPHN1 ZBTB25 CEACAM22P SCAND2P PDE4C ZNF665 CTD-2245F17.3 CHAF1B ZNF587 RPP14 ZNF766
CTD-2521M24.4 AGO3 ZNF283 ZNF791 MBD5 ZBTB8B RP11-722G7.1 EXOSC6 SCIMP FOXL2NB ZNF788P ZNF101 BNIP3P28 MIPOL1 NSRP1 NDUFV3 TRIM72 RPL21P122 ORAI2 NKAP RAD51D SH2D3A KCNC4 OR7E94P MRPS17P1
SMAD2 ZCCHC8 RASGRP3 TSPAN10 LRRC57 NPFFR1 SENP7 FBXL20 RP11-484L7.2 PGBD4 KLHL33 FBXO48 CDHR4 CFAP97D1 GEMIN6 TSLIG3C ABCC9 ZBTB20 ZNF556 NOL9 RILPL1 MPV17L TMPRSS11BNL ACTR3C FRMPD1
NEK5 RP11-270M14.1 AL354828.2 ZNF70 TCEANC2 ZNF554 C15orf40 OR7D2 AMD1P4 METTL2A RP11-307A17.2 WDPCP NIM1K CA5A METTL2B TMEM68 XKR9 L2HGDH RP1-34L19.1 GUSBP3 ASB18 AP4S1 ZNF850 MTND4P30 TMEM120B
RP1-296G17.3 SLC33A1 ZNF26 METTL21A FUT1 FBXL18 ZNF99 HMGB1P39 HERC2P8 ZNF320 POLN AC110926.4 C5AR2 USP8 ZNF169 RP11-15G8.1 WDR12 HELB RP11-44D5.1 AC073065.3 BTBD9 ZNF431 KIR3DX1 XPNPEP3 PATJ
MOV10L1 TBC1D8B SEPTIN14 GTPBP10 SLC36A2 ZNF382 ZNF667 RP11-570L14.1 EBPL TMC7 AP003068.18 CMC2 ZNF674 ADGRD2 MAPKAPK5 MGAT4C TMEM116 DDX50P1 C2orf81 SBF2 GOSR1 ORC4 LLPH PDE12 KPNA5
GPR137C COQ6 RP11-153I24.5 DLEU1 SLC52A1 ZNF891 LYRM4 YIPF4 CMB9-22P13.1 RP11-331G2.6 PSPN RP11-209M4.1 SLC9A4 FAM221A SSTR2 ATP6V0A2 ZNF506 SHISA9 SLC60A2 TLCD2 KIAA0586 IZUMO2 ZNF527 SLC25A45 ZNF8
CABP4 SPC25 XIAP CLN5 RP11-566K19.12 CTB-134H23.3 RP11-586D19.1 SGK3 MRPS33 TLL2 ZBTB3 CRPPA C2CD3 CHST12 TOR1AIP2 AP1S3 PXMP4 SPRYD4 RP11-10G12.2 GTF2IRD2 OLA1P2 CNKSR3 FTO CEP76

Gene set: ZNF639 human tf ARCHS4 coexpression
